Relations of Homo sapiens CCL17 in curated interaction databases, through Pathway Commons

CCL17 interacts with ACKR1 (HPRD) [PMID 13679391]; ADAM17 (BioGRID) [PMID 33961781]; BIRC6 (BioGRID) [PMID 33961781]; CCL21 (IntAct/BioGRID) [PMID 28381538]; CCL25 (IntAct/BioGRID) [PMID 28381538]; CCL26 (IntAct/BioGRID) [PMID 28381538]; CCL28 (IntAct/BioGRID) [PMID 28381538]; CCL5 (IntAct/BioGRID) [PMID 28381538]; CCR4 (IntAct/DIP/HPRD) [PMID 9169459, 9169480, 9430724, 10488147, 10498628, 28381538]; CCR5 (IntAct) [PMID 28381538]; CCR8 (DIP/HPRD) [PMID 10910894, 12832759]; CXCL14 (IntAct) [PMID 28381538]; CXCL17 (IntAct) [PMID 28381538]; HLA-DQA1 (BioGRID) [PMID 33961781]; LRP5 (BioGRID) [PMID 33961781]; PF4 (IntAct) [PMID 28381538]; VCAM1 (BioGRID/HPRD) [PMID 12193695]; XIAP (BioGRID) [PMID 33961781].